Set: moesin
Species: Homo sapiens
Database: Harmonizome dataset GeneRIF Biological Term Annotations
Set type: biological term
Association: gene-biological term associations from literature-supported statements describing functions of genes
Measurement: association by literature curation

Genes (35):
- CDC42 (cell division cycle 42)
- CTNNB1 (catenin beta 1)
- PLEK (pleckstrin)
- NHERF2 (NHERF family PDZ scaffold protein 2)
- CD44 (CD44 molecule (IN blood group))
- RHOB (ras homolog family member B)
- EZR (ezrin)
- PDCD10 (programmed cell death 10)
- ANO1 (anoctamin 1)
- CDH1 (cadherin 1)
- F2 (coagulation factor II, thrombin)
- VCAM1 (vascular cell adhesion molecule 1)
- RDX (radixin)
- ZAP70 (zeta chain of T cell receptor associated protein kinase 70)
- MIR200B (microRNA 200b)
- MSN (moesin)
- VEGFC (vascular endothelial growth factor C)
- ROCK2 (Rho associated coiled-coil containing protein kinase 2)
- JAK3 (Janus kinase 3)
- MAPK9 (mitogen-activated protein kinase 9)
- PECAM1 (platelet and endothelial cell adhesion molecule 1)
- MAPK8 (mitogen-activated protein kinase 8)
- NF2 (NF2, moesin-ezrin-radixin like (MERLIN) tumor suppressor)
- CXCR4 (C-X-C motif chemokine receptor 4)
- ICAM1 (intercellular adhesion molecule 1)
- KRT17 (keratin 17)
- PPP1R16B (protein phosphatase 1 regulatory subunit 16B)
- ICAM2 (intercellular adhesion molecule 2)
- STK25 (serine/threonine kinase 25)
- CD4 (CD4 molecule)
- RTRAF (RNA transcription, translation and transport factor)
- SYK (spleen associated tyrosine kinase)
- GRK5 (G protein-coupled receptor kinase 5)
- STIP1 (stress induced phosphoprotein 1)
- RHOA (ras homolog family member A)
